Gene set: Young onset Parkinson disease
Species: Homo sapiens
Database: Enrichr library DisGeNET
Set type: genes associated with a disease
Resource: https://www.disgenet.org

Genes (44):
APOE ATP13A2 BAG5 C1orf52 CBLL2 CIT CYP2D6 DGCR8 DNAJC6 EEF1A2 EN2 GABPA GCH1 HS1BP3 HSD17B10 HSD17B13 HSD17B7 HSPA4 HTRA2 LRP2 LRRC4 LRRK2 MAOB MCF2L MUL1
NAT2 NFE2L2 NIF3L1 PARK7 PINK1 PITX3 PLA2G6 PODXL PRKN PTEN RAB39B SIAH1 SLC18A2 SNCA SOSTDC1 TMEM230 TRAP1 UCHL1 VPS13C
